Triamcinolone Acetonide
Homo sapiens, Harmonizome dataset CTD Gene-Chemical Interactions

A synthetic glucocorticoid that is the 16,17-acetonide of triamcinolone. Used to treat various skin infections. (Chemical Entities of Biological Interest Ontology, CHEBI_71418)

Link: http://ctdbase.org/detail.go?type=chem&acc=D014222
Set type: chemical
Association: gene-chemical associations by manual literature curation
Measurement: association by literature curation

Genes (19):
- ALOX5 (arachidonate 5-lipoxygenase)
- BAD (BCL2 associated agonist of cell death)
- BAX (BCL2 associated X, apoptosis regulator)
- BID (BH3 interacting domain death agonist)
- CASP8 (caspase 8)
- CCL5 (C-C motif chemokine ligand 5)
- CSF2 (colony stimulating factor 2)
- FADD (Fas associated via death domain)
- IL1B (interleukin 1 beta)
- MKI67 (marker of proliferation Ki-67)
- NR3C1 (nuclear receptor subfamily 3 group C member 1)
- PLA2G4A (phospholipase A2 group IVA)
- PTGS2 (prostaglandin-endoperoxide synthase 2)
- SERPINB1 (serpin family B member 1)
- SLC22A2 (solute carrier family 22 member 2)
- SULT1A1 (sulfotransferase family 1A member 1)
- TNF (tumor necrosis factor)
- VCAM1 (vascular cell adhesion molecule 1)
- VEGFA (vascular endothelial growth factor A)
